mismatch repair complex
Candida albicans SC5314, Gene Ontology annotations

Any complex formed of proteins that act in mismatch repair.

Identifier: GO:0032300
Parent terms: is a protein-containing complex; part of intracellular anatomical structure
Child terms with annotated genes: MutSalpha complex (2); MutLalpha complex (2)
Aspect: cellular component
Evidence codes: IBA biological aspect of ancestor; IEA electronic annotation

Genes annotated directly (3):
- MLH1 (mismatch repair ATPase): part of, IEA
- MLH3 (mismatch repair protein): part of, IEA; IBA
- PMS1 (ATP-binding mismatch repair protein): part of, IEA

Further genes annotated to more specific terms (2):
MSH2, MSH6
